Organism: Gallus gallus
Source: Gene Ontology annotations
Aspect: biological process
Evidence codes: IBA biological aspect of ancestor; IEA electronic annotation; ISS sequence or structural similarity

Genes annotated directly (4):
- CYLD (CYLD lysine 63 deubiquitinase): involved in, IBA
- USP13 (ubiquitin specific peptidase 13): involved in, ISS; IEA
- YOD1 (YOD1 deubiquitinase): involved in, IEA; ISS
- LOC420294 (cylindromatosis-like): involved in, IBA

Genes annotated directly: involved in, IEA (14):
BRCC3, STAMBP, OTUD7B, USP8, ABRAXAS2, ZRANB1, USP25, USP33, PSMD14, STAMBPL1, OTUD1, USP20, TNFAIP3, OTUD4

GO term: protein K63-linked deubiquitination
A protein deubiquitination process in which a K63-linked ubiquitin chain, i.e. a polymer of ubiquitin formed by linkages between lysine residues at position 63 of the ubiquitin monomers, is removed from a protein.
Identifier: GO:0070536
Parent terms: is a protein deubiquitination
